# GO0071333 cellular response to glucose stimulus

Organism: Homo sapiens
Source: miEAA, miRWalk GO mature

microRNAs (61):
- hsa-let-7e-5p
- hsa-let-7f-5p
- hsa-miR-1-3p
- hsa-miR-106a-5p
- hsa-miR-122-5p
- hsa-miR-124-3p
- hsa-miR-1256
- hsa-miR-126-3p
- hsa-miR-128-3p
- hsa-miR-129-2-3p
- hsa-miR-129-5p
- hsa-miR-1303
- hsa-miR-130a-3p
- hsa-miR-132-3p
- hsa-miR-133b
- hsa-miR-138-5p
- hsa-miR-142-3p
- hsa-miR-148b-3p
- hsa-miR-151a-5p
- hsa-miR-155-5p
- hsa-miR-16-5p
- hsa-miR-17-3p
- hsa-miR-17-5p
- hsa-miR-186-5p
- hsa-miR-191-5p
- hsa-miR-196b-5p
- hsa-miR-199a-3p
- hsa-miR-19b-3p
- hsa-miR-200a-3p
- hsa-miR-204-5p
- hsa-miR-206
- hsa-miR-21-5p
- hsa-miR-22-3p
- hsa-miR-221-3p
- hsa-miR-222-3p
- hsa-miR-23b-3p
- hsa-miR-30a-5p
- hsa-miR-30b-5p
- hsa-miR-30c-5p
- hsa-miR-31-5p
- hsa-miR-320a-3p
- hsa-miR-331-3p
- hsa-miR-335-5p
- hsa-miR-340-5p
- hsa-miR-34a-5p
- hsa-miR-34b-3p
- hsa-miR-34b-5p
- hsa-miR-34c-5p
- hsa-miR-365a-3p
- hsa-miR-422a
- hsa-miR-423-5p
- hsa-miR-449a
- hsa-miR-449b-5p
- hsa-miR-455-3p
- hsa-miR-562
- hsa-miR-744-5p
- hsa-miR-877-3p
- hsa-miR-92a-3p
- hsa-miR-92b-3p
- hsa-miR-93-3p
- hsa-miR-98-5p
